# plastid (part 2 of 2)

Organism: Arabidopsis thaliana
Source: Gene Ontology annotations
Aspect: cellular component
Further genes annotated only to more specific terms: 4693
Evidence codes: HDA high-throughput direct assay; IBA biological aspect of ancestor; IDA direct assay; IEA electronic annotation; ISS sequence or structural similarity; NAS non-traceable author statement; TAS traceable author statement

Any member of a family of organelles found in the cytoplasm of plants and some protists, which are membrane-bounded and contain DNA. Plant plastids develop from a common type, the proplastid.

Genes annotated directly, continued:
- ABCI13: located in, HDA PMID:22923678
- J11: located in, HDA PMID:21908688
- AT5G17380: located in, HDA PMID:28887381
- AT5G64970: located in, HDA PMID:22923678
- FACT: located in, HDA PMID:28887381
- PWD: located in, IDA PMID:15618411
- RPL27: located in, HDA PMID:28887381
- AT1G07660: located in, HDA PMID:28887381
- CLPC1: located in, HDA PMID:22923678; HDA PMID:28887381
- AT5G65240: located in, HDA PMID:28887381
- APS4: located in, HDA PMID:28887381
- MIRO1: located in, HDA PMID:28887381
- AT5G57815: located in, HDA PMID:28887381
- I-2: located in, HDA PMID:28887381
- GSH2: located in, HDA PMID:28887381
- ENODL13: located in, HDA PMID:28887381
- AT5G12240: located in, HDA PMID:28887381
- AT5G64870: located in, HDA PMID:28887381
- AT5G17010: located in, HDA PMID:28887381
- AT5G62140: located in, HDA PMID:28887381
- RPL24: located in, HDA PMID:28887381
- HTB2: located in, HDA PMID:28887381
- AT5G65250: located in, HDA PMID:28887381
- NAP1;3: located in, HDA PMID:28887381
- ADF4: located in, HDA PMID:28887381
- AT1G42960: located in, HDA PMID:22923678
- AT5G51010 (Rubredoxin-like superfamily protein): located in, HDA PMID:28887381
- PSRP3/2: located in, HDA PMID:28887381
- GRF3: located in, HDA PMID:28887381
- ABCI7: is active in, IBA | located in, IDA PMID:15710401
- TUB4: located in, HDA PMID:28887381
- AT5G43960 (Nuclear transport factor 2 (NTF2) family protein with RNA binding (RRM-RBD-RNP motifs) domain-containing protein): located in, HDA PMID:28887381
- AT5G16990: located in, HDA PMID:28887381
- AT1G68730: located in, IDA PMID:36438081
- IMD1: located in, ISS PMID:15849421
- AT5G47690: located in, HDA PMID:28887381
- PHT4;2: is active in, IBA | located in, IDA PMID:18086223
- AT5G49555: located in, HDA PMID:28887381
- AT5G21100: located in, HDA PMID:28887381
- psaC: located in, HDA PMID:28887381
- AT5G16130: located in, HDA PMID:28887381
- atp1: located in, HDA PMID:28887381
- HD2B: located in, HDA PMID:28887381
- AT5G16450: located in, HDA PMID:28887381
- SGR4 (Vesicle transport v-SNARE family protein): located in, HDA PMID:28887381
- ATS2: located in, HDA PMID:22923678
- CDS4: located in, IDA PMID:20442275
- AT1G52720: located in, HDA PMID:21908688
- EMB3136: located in, HDA PMID:28887381
- accD: located in, HDA PMID:22923678; HDA PMID:28887381
- GAPCP-2: located in, IDA PMID:19675149; ISS PMID:15533878
- AT5G35460: located in, HDA PMID:28887381
- AT5G06430: located in, HDA PMID:22923678
- MBD6: located in, HDA PMID:28887381
- AT4G21020: located in, HDA PMID:25005920
- AT5G16070: located in, HDA PMID:28887381
- ACAT2: located in, HDA PMID:28887381
- AT5G27700: located in, HDA PMID:28887381
- PAA1: located in, HDA PMID:22923678; HDA PMID:28887381
- AT5G54750: located in, HDA PMID:28887381
- PDIL1-4: located in, HDA PMID:28887381
- PDE338: located in, IDA PMID:30962391
- Tic22-III: located in, HDA PMID:22923678
- AT5G20160: located in, HDA PMID:28887381
- GLT1: located in, HDA PMID:28887381; TAS PMID:7640525
- rpl16: located in, HDA PMID:28887381
- eIFiso4G1: located in, HDA PMID:28887381
- AT5G47890: located in, HDA PMID:28887381
- AT5G27560 (DUF1995 domain protein, putative (DUF1995)): located in, HDA PMID:28887381
- AT3G49140: located in, IDA PMID:35065075
- Cpn60beta3: located in, HDA PMID:28887381
- PYR6: located in, HDA PMID:28887381
- HTA7 (histone H2A 7): located in, HDA PMID:28887381
- AT5G51110: is active in, IBA | located in, HDA PMID:28887381
- AT5G51970: located in, HDA PMID:28887381
- AT5G19250 (Glycoprotein membrane precursor GPI-anchored): located in, HDA PMID:28887381
- AT5G35170: located in, HDA PMID:28887381
- AT5G61170: located in, HDA PMID:28887381
- OEP80: located in, HDA PMID:22923678; HDA PMID:28887381
- AT5G16040: located in, HDA PMID:28887381
- AT5G50460: located in, HDA PMID:28887381
- AT2G35795: located in, IDA PMID:36438081; IEA
- MAMI: located in, HDA PMID:28887381
- CIPK23: located in, HDA PMID:21908688
- AT5G55860: located in, HDA PMID:28887381
- EIF3B-2: located in, HDA PMID:28887381
- GLB1 (nitrogen regulatory P-II-like protein): located in, IDA PMID:21070409
- AT5G50330: located in, HDA PMID:22923678
- NOI: located in, HDA PMID:28887381
- SS1: located in, HDA PMID:28887381
- AT5G14590: located in, HDA PMID:28887381
- AT5G61220: located in, HDA PMID:28887381
- IPMI1: located in, IDA PMID:19542295; IDA PMID:32612621; IEA
- AT5G10390: located in, HDA PMID:28887381
- EMB2729: located in, IDA PMID:20377688
- AT5G28050: located in, HDA PMID:28887381
- AT5G67130: located in, HDA PMID:28887381
- MMT: located in, HDA PMID:28887381
- AKN2: located in, TAS PMID:11488606; TAS PMID:19903478
- PGLP2: located in, HDA PMID:28887381
- SAMC1: located in, HDA PMID:22923678
- ASP2: located in, HDA PMID:28887381
- AT5G42570: located in, HDA PMID:28887381
- RSW3: located in, HDA PMID:28887381
- AT5G13720 (Uncharacterized protein family (UPF0114)): located in, HDA PMID:28887381
- MAB1: located in, HDA PMID:28887381
- SECA2: located in, IDA PMID:21051552
- CHY1: located in, HDA PMID:28887381
- AT5G53490: located in, HDA PMID:28887381
- AHP3: located in, HDA PMID:28887381
- AT5G20870 (O-Glycosyl hydrolases family 17 protein): located in, HDA PMID:28887381
- KEA2: located in, HDA PMID:22923678
- RPS28: located in, HDA PMID:28887381
- AT1G09200: located in, HDA PMID:28887381
- HBP5: located in, HDA PMID:28887381
- AT5G39480: located in, HDA PMID:28887381
- DPD1: located in, IDA PMID:21521697
- AT5G17523: located in, HDA PMID:28887381
- ENODL17: located in, HDA PMID:28887381
- rpoA: located in, HDA PMID:28887381
- AT5G56350: located in, HDA PMID:28887381
- AT4G35080: located in, IDA PMID:32306898
- RANBP1: located in, HDA PMID:28887381
- AT5G16010: located in, HDA PMID:28887381
- BON1: located in, HDA PMID:28887381
- AT3G25680: located in, HDA PMID:22923678
- CBR: located in, HDA PMID:28887381
- rpl32: located in, HDA PMID:28887381
- ANNAT2: located in, HDA PMID:28887381
- PnsB5: located in, HDA PMID:28887381
- FKBP12: located in, HDA PMID:28887381
- TGG3: located in, HDA PMID:28887381
- AT5G58330: located in, HDA PMID:28887381
- CLPP4: located in, HDA PMID:28887381
- RPL16B: located in, HDA PMID:28887381
- CIPK26: located in, HDA PMID:28887381
- AT5G59690: located in, HDA PMID:28887381
- AAC2: located in, HDA PMID:28887381
- AT4G10750: located in, HDA PMID:22923678
- AT5G41670: located in, IDA PMID:26941195
- AT5G52410: located in, HDA PMID:22923678; HDA PMID:28887381
- NdhN: located in, HDA PMID:28887381
- LIL3:2: located in, HDA PMID:28887381
- AT1G14810: located in, HDA PMID:22923678
- EMB2759: located in, HDA PMID:28887381
- AT5G42770: located in, HDA PMID:28887381
- CAC2: located in, HDA PMID:28887381
- AT5G59250: located in, HDA PMID:28887381
- LHT1: located in, HDA PMID:28887381
- AT5G50370: located in, HDA PMID:28887381
- ADSS: located in, HDA PMID:22923678
- AT4G26210: located in, HDA PMID:22923678
- NEET: located in, HDA PMID:28887381
- RGP4: located in, HDA PMID:28887381
- AT5G41970: located in, HDA PMID:28887381
- ALDH3I1 (aldehyde dehydrogenase 3I1): located in, ISS PMID:11849595
- APX3: located in, HDA PMID:22923678
- LACS9: located in, HDA PMID:22923678
- AT5G46870: located in, HDA PMID:28887381
- TLP7: located in, IDA PMID:22751378
- AT5G19130: located in, HDA PMID:28887381
- HEMG2: located in, HDA PMID:22923678; HDA PMID:28887381
- RPE: located in, HDA PMID:28887381
- LLG1: located in, HDA PMID:28887381
- AT5G64430: located in, HDA PMID:28887381
- AT5G16120: located in, HDA PMID:28887381
- GRF8: located in, HDA PMID:28887381
- RABA1c: located in, HDA PMID:28887381
- AO1: located in, HDA PMID:28887381
- AT5G35530: located in, HDA PMID:28887381
- CPK7: located in, HDA PMID:28887381
- AILP1: located in, HDA PMID:28887381
- AT2G37400: located in, HDA PMID:22923678
- SNRK2.3: located in, HDA PMID:28887381
- PLR1: located in, HDA PMID:28887381
- CYP71B12: located in, HDA PMID:28887381
- DYW1: located in, IDA PMID:23001034
- AT5G46070: located in, HDA PMID:28887381
- FLA1: located in, HDA PMID:28887381
- cpHsc70-1: located in, IDA PMID:32075863
- GSH1: located in, HDA PMID:22923678
- GPS1: located in, IDA PMID:11069698; IDA PMID:21950843
- AT1G56190: located in, IDA PMID:28951489; IEA
- HGO: located in, HDA PMID:28887381
- TLP10: located in, IDA PMID:22751378
- IMD2: located in, ISS PMID:15849421
- psbH: located in, HDA PMID:28887381
- TOC159: located in, HDA PMID:22923678
- AT5G61510: located in, HDA PMID:28887381
- AT5G17630: located in, HDA PMID:22923678
- AT5G20090: located in, HDA PMID:28887381
- RPL5B: located in, HDA PMID:28887381
- AT5G27770 (Ribosomal L22e protein family): located in, HDA PMID:28887381
- FRO6 (ferric reduction oxidase 6): located in, HDA PMID:28887381
- AT5G54760: located in, HDA PMID:28887381
- MSS1: located in, HDA PMID:28887381
- AT3G20390: located in, HDA PMID:22923678
- CYSD2: located in, HDA PMID:28887381
- AT5G23750: located in, HDA PMID:28887381
- AT5G18800: located in, HDA PMID:28887381
- BOU: located in, HDA PMID:28887381
- petD: located in, HDA PMID:28887381
- AT5G64130: located in, HDA PMID:28887381
- AT2G44530: located in, HDA PMID:22923678
- CM3: located in, TAS PMID:10564818
- AT2G45290: located in, HDA PMID:22923678
- STT3A: located in, HDA PMID:28887381
- AT5G63040: located in, HDA PMID:28887381
- AT5G58420: located in, HDA PMID:28887381
- RPS1: located in, HDA PMID:28887381
- AT5G47930: located in, HDA PMID:28887381
- RGP5: located in, HDA PMID:28887381
- IPP1: located in, IDA PMID:18319397; HDA PMID:28887381
- AT5G15070: located in, HDA PMID:28887381
- SPS1: located in, IDA PMID:23913686; IEA
- CAD1: located in, HDA PMID:28887381
- RPN12b: located in, HDA PMID:28887381
- AT5G38990: located in, HDA PMID:28887381
- alpha-ADR: located in, HDA PMID:28887381
- ATS1: located in, NAS PMID:7678766
- psbE: located in, HDA PMID:28887381; IEA
- rps19: located in, HDA PMID:28887381
- AT5G15640: located in, HDA PMID:28887381
- AT5G56730: located in, HDA PMID:28887381
- NDPK2: located in, HDA PMID:28887381
- AT5G39590: located in, HDA PMID:28887381
- SDH1-1: located in, HDA PMID:28887381
- ycf1: located in, HDA PMID:22923678; HDA PMID:28887381
- TOC132: located in, HDA PMID:22923678
- rps12-A: located in, HDA PMID:28887381
- AT1G16790: located in, HDA PMID:22923678
- AT5G14680 (Adenine nucleotide alpha hydrolases-like superfamily protein): located in, HDA PMID:28887381
- AT2G43090: located in, HDA PMID:22923678; IDA PMID:32612621; IEA
- HCS1: located in, IDA PMID:18156294
- ROC7: located in, HDA PMID:28887381
- ABCB7 (P-glycoprotein 7): located in, HDA PMID:28887381
- AT5G62340: located in, HDA PMID:28887381
- AT5G56590 (O-Glycosyl hydrolases family 17 protein): located in, HDA PMID:28887381
- AT1G11320: located in, HDA PMID:22923678
- D27 (beta-carotene isomerase D27-like protein): located in, IDA PMID:22623516
- PAP26: located in, HDA PMID:28887381
- RBCS2B: located in, HDA PMID:28887381
- nad7: located in, HDA PMID:28887381
- AT4G29390: located in, HDA PMID:28887381
- AT5G64816: located in, HDA PMID:28887381
- SEC10: located in, HDA PMID:28887381
- ADG1 (ADP glucose pyrophosphorylase 1): located in, HDA PMID:28887381
- rps15: located in, HDA PMID:28887381
- AT5G14260: located in, HDA PMID:28887381
- AT2G35040: located in, HDA PMID:22923678
- AT5G56710: located in, HDA PMID:28887381
- RUS2: located in, NAS PMID:19515790; IDA PMID:20562234; HDA PMID:22923678; IEA
- GER3: located in, HDA PMID:28887381
- Tic22-IV (Tic22-like family protein): located in, HDA PMID:22923678
- AT5G63640: located in, HDA PMID:28887381
- FtsHi1: located in, HDA PMID:22923678
- AT3G56360: located in, HDA PMID:21908688
- AT5G41761: located in, HDA PMID:28887381
- SHS1: located in, HDA PMID:22923678
- AT5G42765: located in, HDA PMID:28887381
- KIN2: located in, HDA PMID:28887381
- FLA13: located in, HDA PMID:28887381
- AT5G48385: located in, HDA PMID:28887381
- CP1: located in, HDA PMID:28887381
- AT2G38550: located in, HDA PMID:22923678
- AtMg00280: located in, HDA PMID:28887381
- cpHsc70-2: located in, HDA PMID:28887381
- KASI: located in, HDA PMID:22923678; HDA PMID:28887381
- GUN5: located in, HDA PMID:28887381
- ABCB27: located in, HDA PMID:28887381
- SDH7: located in, HDA PMID:28887381
- LSP1: located in, HDA PMID:28887381
- TLP2 (tubby like protein 2): located in, IDA PMID:22751378
- AT2G44870: located in, HDA PMID:22923678
- AT4G32250: located in, HDA PMID:22923678
- AT5G10400: located in, HDA PMID:28887381
- rps4: located in, HDA PMID:28887381
- AT3G46320: located in, HDA PMID:28887381
- AT2G19750: located in, HDA PMID:28887381
- APE2: located in, HDA PMID:28887381
- AT5G55070: located in, HDA PMID:28887381
- AT5G16880: located in, HDA PMID:28887381
- AT5G42950 (GYF domain-containing protein): located in, HDA PMID:28887381
- PHOS32: located in, HDA PMID:28887381
- AT3G08630: located in, HDA PMID:22923678
- AT5G60670: located in, HDA PMID:28887381
- IPT5: located in, IDA PMID:14726522; IEA
- ND2: located in, HDA PMID:28887381
- SSI2: located in, TAS PMID:20367470
- PHOT2: located in, HDA PMID:28887381
- AT3G49560: located in, HDA PMID:22923678
- BGAL10: located in, HDA PMID:28887381
- HTA6: located in, HDA PMID:28887381
- AT5G53620: located in, HDA PMID:28887381
- AT5G63680: located in, HDA PMID:28887381
- EDA9: located in, HDA PMID:22923678; IDA PMID:30787133; IEA
- emb1138: located in, HDA PMID:28887381
- PDC2: located in, HDA PMID:28887381
- APR1 (APS reductase 1): located in, TAS PMID:12220264
- AT2G07727: located in, HDA PMID:28887381
- RABA4C: located in, HDA PMID:28887381
- AT5G47710: located in, HDA PMID:28887381
- AT5G16590: located in, HDA PMID:28887381
- AT4G36530: located in, IDA PMID:40036548
- rpl23: located in, HDA PMID:28887381
- c-NAD-MDH2: located in, HDA PMID:28887381
- AER: located in, HDA PMID:28887381
- AT5G55610: located in, HDA PMID:28887381
- AT5G59950: located in, HDA PMID:28887381
- FNR1: located in, HDA PMID:28887381
- GPT1: located in, HDA PMID:22923678
- THI1: located in, HDA PMID:28887381
- PDH-E1 ALPHA: located in, HDA PMID:28887381
- AT5G15200 (Ribosomal protein S4): located in, HDA PMID:28887381
- AT5G47540: located in, HDA PMID:28887381
- OASB: located in, TAS PMID:10940562
- AT5G37530: located in, HDA PMID:22923678
- AT5G66290 (uncharacterized protein): located in, HDA PMID:28887381
- AT2G14910: located in, IDA PMID:35065075
- CP31B: located in, HDA PMID:28887381
- SPP: located in, HDA PMID:28887381
- AT5G19290: located in, HDA PMID:28887381
- AT3G56430: located in, HDA PMID:22923678
- PDE320: located in, HDA PMID:22923678
- AT5G43830: located in, HDA PMID:28887381
- RPS10B: located in, HDA PMID:28887381
- AT5G64090: located in, HDA PMID:28887381
- RABA2D: located in, HDA PMID:28887381
- ACA8: located in, HDA PMID:28887381
- rps8: located in, HDA PMID:28887381
- NRAMP4: located in, HDA PMID:28887381
- DGR2: located in, HDA PMID:28887381
- OS9: located in, HDA PMID:28887381
- AT5G61910: located in, HDA PMID:28887381
- ACBP1: located in, HDA PMID:28887381
- ABCF1: located in, HDA PMID:28887381
- AT5G23920: located in, HDA PMID:28887381
- DiT2.2: located in, HDA PMID:22923678
- PHS1: located in, TAS PMID:15173560
- GRXC2: located in, HDA PMID:28887381
- SHM3: located in, IDA PMID:20518745
- AT5G28060: located in, HDA PMID:28887381
- GA2: located in, TAS PMID:9536043
- RFC3: located in, IDA PMID:29367414; IDA PMID:32143506; IEA
- AT5G26710: located in, HDA PMID:28887381
- emb1644: located in, HDA PMID:28887381
- DIT2.1: located in, HDA PMID:22923678; HDA PMID:28887381
- PPa6: located in, HDA PMID:22923678
- DELTA-OAT: located in, HDA PMID:28887381
- AT5G47070: located in, HDA PMID:28887381
- emb2731: located in, HDA PMID:28887381
- AT5G60730: located in, HDA PMID:28887381
- GSA1: located in, HDA PMID:28887381
- ftsh9: located in, HDA PMID:28887381
- RGP2: located in, HDA PMID:28887381
- GAPCP-1: located in, IDA PMID:19675149; ISS PMID:15533878
- RLP54: located in, HDA PMID:28887381
- BSK8 (kinase with tetratricopeptide repeat domain-containing protein): located in, HDA PMID:28887381
- petB: located in, HDA PMID:28887381
- AT5G24690 (plant/protein, putative (DUF3411)): located in, HDA PMID:22923678; HDA PMID:28887381
- ndhK: located in, HDA PMID:28887381; IEA
- ICS2: is active in, IBA | located in, IDA PMID:18451262; IEA
- ACT4: located in, HDA PMID:28887381
- AT5G47030 (ATPase, F1 complex, delta/epsilon subunit): located in, HDA PMID:28887381
- AT5G19850: located in, IDA PMID:40036548
- TH9: located in, IDA PMID:20133584
- MSBP1 (membrane steroid binding protein 1): located in, HDA PMID:28887381
- AOS: located in, HDA PMID:28887381
- TPR7: located in, HDA PMID:28887381
- AT5G01590: located in, HDA PMID:22923678
- RANGAP2 (RAN GTPase activating protein 2): located in, HDA PMID:28887381
- rpl2: located in, HDA PMID:28887381
- AT5G38980: located in, HDA PMID:28887381
- AT5G25230: located in, HDA PMID:28887381
- AT3G23940: located in, HDA PMID:22923678
- AT3G53730: located in, HDA PMID:28887381
- PSRP6: located in, HDA PMID:28887381
- LTI78: located in, HDA PMID:28887381
- AT5G44290: located in, HDA PMID:28887381
- COPT5: located in, HDA PMID:28887381
- AT5G25040: located in, HDA PMID:28887381
- IPT3: located in, IDA PMID:14726522; IDA PMID:18184738; IEA
- AT5G19440: located in, HDA PMID:28887381
- CLC-C (chloride channel C): located in, HDA PMID:28887381
- AT5G17560 (BolA-like family protein): located in, HDA PMID:28887381
- FAB1: located in, ISS PMID:12148534
- rbcL: located in, HDA PMID:28887381
- AT5G45775: located in, HDA PMID:28887381
- CAM1: located in, HDA PMID:28887381
- GS2: located in, HDA PMID:28887381
- FTSH11 (FTSH protease 11): located in, HDA PMID:22923678; HDA PMID:28887381
- LTO1: located in, IDA PMID:20626653
- BSM: located in, IDA PMID:21464319; IEA
- AT2G35490: located in, HDA PMID:22923678
- PGLCT: located in, HDA PMID:28887381
- EXL2: located in, HDA PMID:28887381
- AT2G30020 (Protein phosphatase 2C family protein): located in, IDA PMID:20488890
- AT5G41950: located in, HDA PMID:28887381
- AT5G50530: located in, HDA PMID:28887381
- AT3G58610: located in, HDA PMID:22923678
- RAT5: located in, HDA PMID:28887381
- BAT5: located in, IDA PMID:19542295
- AT5G25100: located in, HDA PMID:28887381
- PDAT (phospholipid:diacylglycerol acyltransferase): located in, HDA PMID:28887381
- AT5G49760: located in, HDA PMID:28887381
- AT5G13440: located in, HDA PMID:28887381
- AT3G43520: located in, HDA PMID:22923678
- AT5G44320: located in, HDA PMID:28887381
- AT1G64680: located in, IDA PMID:36308414
- AT5G40490: located in, HDA PMID:28887381
- psbD: located in, HDA PMID:28887381
- ACD1-LIKE: located in, HDA PMID:22923678
- HA3: located in, HDA PMID:28887381
- CHLI2: located in, HDA PMID:28887381
- BIP2: located in, HDA PMID:28887381
- AT1G45170: located in, HDA PMID:22923678
- psaB: located in, HDA PMID:28887381
- OBE1: located in, HDA PMID:21908688
- NFS1: located in, HDA PMID:28887381
- SYNC1: located in, HDA PMID:28887381
- SMT1: located in, HDA PMID:28887381
- APE1: located in, HDA PMID:28887381
- VDAC2: located in, HDA PMID:28887381
- AT5G25754: located in, HDA PMID:28887381
- AT5G21060: located in, HDA PMID:28887381
- AGO10 (Stabilizer of iron transporter SufD / Polynucleotidyl transferase): located in, HDA PMID:28887381
- AT3G57280: located in, HDA PMID:22923678
- AT3G59840: located in, HDA PMID:22923678
- AT5G19860: located in, HDA PMID:28887381
- ADK1: located in, HDA PMID:28887381
- AT5G43745: located in, HDA PMID:28887381
- GAMMA CAL1: located in, HDA PMID:28887381
- Pnsl5: located in, HDA PMID:28887381
- AT5G51570: located in, HDA PMID:28887381
- AT3G53560 (Tetratricopeptide repeat (TPR)-like superfamily protein): located in, HDA PMID:22923678
- AT1G07820: located in, HDA PMID:28887381
- ABA1: located in, HDA PMID:28887381
- SVR3: located in, HDA PMID:28887381
- XK-2: located in, HDA PMID:28887381
- AT5G18900 (2-oxoglutarate (2OG) and Fe(II)-dependent oxygenase superfamily protein): located in, HDA PMID:28887381
- CA2: located in, HDA PMID:28887381
- XK-1: located in, IDA PMID:16920870
- APK: located in, TAS PMID:11488606; TAS PMID:19903478
- CLT1: located in, IDA PMID:20080670
- rpl33: located in, HDA PMID:28887381
- rps18: located in, HDA PMID:28887381
- AT1G51080: located in, HDA PMID:21908688
- RABE1b: located in, HDA PMID:22923678
- petA (cytochrome f): located in, HDA PMID:28887381
- FLOT1 (SPFH/Band 7/PHB domain-containing membrane-associated protein family): located in, HDA PMID:28887381
- AT5G15610: located in, HDA PMID:28887381
- SOS4: located in, HDA PMID:28887381
- FKBP15-2: located in, HDA PMID:28887381
- AT5G25757: located in, HDA PMID:28887381
- PRF3: located in, HDA PMID:28887381

Genes annotated directly: located in, IEA (24):
- AT1G15810 (S15/NS1, RNA-binding protein)
- AT1G26740 (Ribosomal L32p protein family)
- AT1G69485 (Ribosomal L32p protein family)
- AT1G80620 (S15/NS1, RNA-binding protein)
- AT2G37220 (RNA-binding (RRM/RBD/RNP motifs) family protein)
- AT2G44020 (Mitochondrial transcription termination factor family protein)
- AT3G19480 (D-3-phosphoglycerate dehydrogenase)
- AT4G16410 (uncharacterized protein)
- AT4G20210 (Terpenoid cyclases/Protein prenyltransferases superfamily protein)
- AT5G10900 (Calcineurin-like metallo-phosphoesterase superfamily protein)
- AT5G40270 (HD domain-containing metal-dependent phosphohydrolase family protein)
- CP29 (chloroplast RNA-binding protein 29)
- HO2 (heme oxygenase 2)
- LIN2 (Coproporphyrinogen III oxidase)
- nad4L (NADH dehydrogenase subunit 4L)
- NYC1 (NAD(P)-binding Rossmann-fold superfamily protein)
- OTP86 (Tetratricopeptide repeat (TPR)-like superfamily protein)
- PAC (pale cress protein (PAC))
- PGDH (D-3-phosphoglycerate dehydrogenase)
- PGK1 (phosphoglycerate kinase 1)
- PRK (phosphoribulokinase)
- psaJ (photosystem I subunit IX)
- psbZ (photosystem II protein Z)
- rps16 (ribosomal protein S16)

Genes annotated directly: is active in, IBA (4):
- PHT4;3 (phosphate transporter 4;3)
- AT1G48450 (alanine-tRNA ligase, putative (DUF760))
- AT3G07310 (phosphoserine aminotransferase, putative (DUF760))
- AT5G48590 (phosphoserine aminotransferase, putative (DUF760))

Shown not to apply (3):
- HMG1 (hydroxy methylglutaryl CoA reductase 1): located in, IDA PMID:15618432
- LOX5 (PLAT/LH2 domain-containing lipoxygenase family protein): located in, IDA PMID:22474183
- TPS04 (terpene synthase 04)

Identifier: GO:0009536
Parent terms: is a intracellular membrane-bounded organelle; part of cytoplasm
Child terms with annotated genes: plastid-encoded plastid RNA polymerase complex (12); amyloplast (16); chloroplast (5239); chromoplast (6); etioplast (8); leucoplast (1); plastid envelope (1027); plastid stroma (822); proplastid (1); plastid thylakoid (539); starch grain (8)
